Phenotype: white adipose tissue inflammation
Species: Mus musculus
Database: Mouse Genome Informatics, Mammalian Phenotype annotations of single-gene genotypes
Description: local accumulation of fluid, plasma proteins, and leukocytes in white adipose tissue
Identifier: MP:0031602
Synonyms: WAT inflammation
Parent terms: is a abnormal white adipose tissue physiology; is a adipose tissue inflammation

Genes whose perturbation gives this phenotype (13):
- Lepr (leptin receptor): Lepr<db-lb>/Lepr<db-lb> PMID:21346177
- Serpina3c (serine (or cysteine) peptidase inhibitor, clade A, member 3C): Serpina3c<em1Smoc>/Serpina3c<em1Smoc> PMID:35436587
- Fam13a (family with sequence similarity 13, member A): Fam13a<tm1e(KOMP)Wtsi>/Fam13a<tm1e(KOMP)Wtsi> PMID:29386390
- Ddit3 (DNA-damage inducible transcript 3): Ddit3<tm2.1Dron>/Ddit3<tm2.1Dron> PMID:24662293
- Prkag2 (protein kinase, AMP-activated, gamma 2 non-catalytic subunit): Prkag2<tm1.1Geno>/Prkag2<tm1.1Geno> PMID:27133129
- Mc4r (melanocortin 4 receptor): Mc4r<tm1Lowl>/Mc4r<tm1Lowl> PMID:21906580
- Sugct (succinyl-CoA glutarate-CoA transferase): Sugct<tm1.2Kald>/Sugct<tm1.2Kald> PMID:31722069
- Retnlb (resistin like beta): Retnlb<tm1Lex>/Retnlb<tm1Lex> PMID:27397737
- Osmr (oncostatin M receptor): Osmr<tm1Mtan>/Osmr<tm1Mtan> PMID:24695736
- Ninj2 (ninjurin 2): Ninj2<em1Cqxu>/Ninj2<em1Cqxu> PMID:36504350
- Rhbdf2 (rhomboid 5 homolog 2): Rhbdf2<cub>/Rhbdf2<cub> PMID:12573256
- Nlrp3 (NLR family, pyrin domain containing 3): Nlrp3<tm1Bhk>/Nlrp3<tm1Bhk> PMID:28939830
- Prxl2a (peroxiredoxin like 2A): Prxl2a<tm1(KOMP)Vlcg>/Prxl2a<tm1(KOMP)Vlcg> PMID:26629401
